lrrc4
Homo sapiens, Harmonizome dataset GeneRIF Biological Term Annotations

leucine rich repeat containing 4. This gene is significantly downregulated in primary brain tumors. The exact function of the protein encoded by this gene is unknown. [provided by RefSeq, Jul 2008] (NCBI Entrez Gene Database, 64101)

Set type: biological term
Association: gene-biological term associations from literature-supported statements describing functions of genes
Measurement: association by literature curation

Genes (8):
- AKT1 (AKT serine/threonine kinase 1)
- BRD7 (bromodomain containing 7)
- LRRC4 (leucine rich repeat containing 4)
- MAPK1 (mitogen-activated protein kinase 1)
- MIR182 (microRNA 182)
- MIR381 (microRNA 381)
- RELA (RELA proto-oncogene, NF-kB subunit)
- STMN1 (stathmin 1)
